# kinetochore organization (GO:0051383)

Organism: Caenorhabditis elegans
Source: WormEnrichr library GO Biological Process AutoRIF Predicted zscore
Set type: genes predicted for the term from their co-expression with genes already linked to it

Genes (200):
act-2 ani-1 apc-1 aptf-3 ari-1.4 aspm-1 athp-1 athp-2 B0205.9 bath-2 bltp-2 bmk-1 brf-1 btf-1 bub-3 C08F8.3 C13G5.2 C16C8.16 C28A5.1 C30G12.6 C49F5.6 C50B6.3 cas-2 ccep-97 cdc-25.1
cdc-5L cdk-1 cep-1 citk-2 cku-70 coh-3 coh-4 cpb-3 ctf-4 ctnb-1 cyk-4 czw-1 D2030.8 dcr-1 dna-2 dnsn-1 drp-1 drsh-1 dsb-2 dscc-1 dsh-2 duo-1 duo-3 dut-1 efl-1
egc-2 ergo-1 eri-1 eri-5 F09G2.8 F26G1.1 F40F8.11 F46B6.5 F52C6.2 F54E12.2 F55A11.4 F56D2.2 F56F11.4 F57C9.4 fbxa-206 fcd-2 gip-2 gld-3 gldr-2 glh-3 glp-1 gon-4 gsox-1 H04D03.2 hat-1
hcf-1 hcp-1 hcp-2 hcp-4 hcp-6 herd-1 heri-1 him-1 him-17 hira-1 hpo-40 hrde-1 hrpf-2 hrpk-2 hsr-9 htp-3 icp-1 ifet-1 imb-2 ints-7 isw-1 K12D12.5 klc-1 klp-19 lex-1
lin-35 lin-54 lin-65 lotr-1 mbtr-1 mcm-10 mcm-3 mcm-4 mcm-6 mcm-7 mes-4 mip-2 mlh-1 mop-25.3 mre-11 msh-2 msh-6 mtr-4 mus-101 mut-7 nasp-2 ndc-80 nefr-1 nmy-2 nop-1
npp-10 npp-14 npp-15 npp-21 npp-3 npp-5 npp-6 npp-8 orc-1 orc-4 orc-5 pash-1 pcn-1 pig-1 plk-1 pold-1 pole-1 polq-1 prmt-9 R119.1 R11D1.1 R144.10 rad-50 rad-51 rcor-1
rfc-3 rga-3 rif-1.1 rmh-1 rnh-2 rnr-1 rod-1 rpa-1 rpa-2 rpb-3 scc-1 sep-1 set-21 set-24 set-5 sin-3 slfl-3 smc-4 smc-5 smc-6 smgl-2 sna-2 snpc-4 spd-2 spd-5
spt-16 sumv-1 sun-1 T05F1.2 T07C4.3 T16G12.6 T24D1.2 T26A5.2 tbcd-1 tim-1 top-2 ubq-1 ubr-5 ulp-1 ulp-2 wago-1 wee-1.3 Y110A7A.9 Y119C1A.1 Y14H12B.2 Y24F12A.1 ythc-2 zen-4 ztf-20 zyg-12
